lateral medullary reticular group, left
Homo sapiens, Harmonizome dataset Allen Brain Atlas Adult Human Brain Tissue Gene Expression Profiles

Set type: tissue
Association: gene-tissue associations by differential expression of gene across tissues
Measurement: gene expression by microarray

High expression (713):
LRRN1, ANO1, MVK, CDHR1, EYA2, TNFAIP2, HOXA7, EPCIP, LOC100240734, PDCD6IP, ALDOB, KRT18P55, KRT18, BEAN1, EFR3A, RXRG, FHOD3, HOXA4, DSTYK, NXPH2, MTMR4, THSD7B, OTULINL, MYO1A, HOXA5,
LINC02381, STN1, CYP3A7, MYRFL, AFAP1-AS1, TLL2, GADD45A, SLC4A8, PGM3, TMEM191A, DTNB, MGC12916, FLJ12825, EFHD2, FER1L4, NAPG, CRTAC1, SIPA1L2, KCNC4, OPRK1, EHF, TMEM245, GLRA1, HCCAT5, GRIK1,
HOXB4, FAM161B, WNT11, DYM, HOXD3, MYBL1, KRTAP5-8, RERG, GRM8, CHST8, HOXB3, OSBPL5, FAM43A, SLC25A32, AMER1, MOCOS, DENND2D, CD8B, HOXB2, IFT54, HOXA3, HOXA2, FANCL, MNMIP1, TMEM117,
PDE5A, KRT18P65, ASB5, LOC100240735, ESRRG, ANXA3, RSPO4, MTHFD2, TTBK2, KLC1, HOXB6, SLC24A4, RBMS3, PARD6G, MPP1, ALKBH6, IGF1, SPAG1, ASAP3, TMEM120A, CCNB1, TINAG, PPIP5K2, IGFBP1, LYPD5,
PLEKHG4B, POLR2C, CASS4, KANK4, SNHG14, KLHDC8A, EPDR1, GPCPD1, NDST4, AKR1B1, ECD, DBH, DYNLT3, CYTOR, VEGFC, CHKA, MFSD6, ANK2, PTPRU, RAB7B, BTNL9, FAM225B, EPB41L1, TMEM45B, MAN1B1-DT,
SANBR, ABTB2, DLG5, FHIP2B, GULP1, MFNG, SLC7A14, NXPH1, ADGRF1, KCNS3, SLFN11, PPP1R36, H2AX, PKP3, KLF7, F8, DDIT4L, SPACA3, LGI1, APOL2, TMEM191C, KCNQ1DN, SLC16A4, ARHGEF16, TOM1L2,
ANKRD52, KRTAP19-2, DNAJC22, MGAT5, CYP11A1, FILIP1L, SH3PXD2A, EIF2AK1, PACSIN2, ARMH4, FKBP2, ITGAX, SIGIRR, HINT3, SDR16C5, MYC, HSPA9, USH1C, MAB21L2, TRAK2, FBP1, SLED1, LINC-PINT, CPLX1, PIGW,
USP35, ARL8B, ATP11C, CRYBA2, IRX2, INA, CABCOCO1, CPT1A, BCAP31, CAVIN3, SMC2, TMEM69, FLJ23867, C1orf174, PTPN21, ELOVL4, SLC24A1, QSOX1, GSTT1, DSP, RASGEF1B, OR14C36, COL4A4, LRCOL1, STBD1,
CA5B, COTL1, EMILIN2, THEMIS2, CLEC1A, MIR4435-2HG, RNFT2, UEVLD, STARD8, UTS2, CTSV, ESRRA, RASSF8, ONECUT1, PITPNA, ZNF646, SLC25A29, SURF2, SLC22A13, EEA1, SMIM10, TK2, ENGASE, ASB15, URB1,
PTGES, LINC01554, TNFRSF12A, SLC7A5, DIRC1, SFTPC, SUDS3, TFPI, JPT2, PPP1R3D, CEACAM1, PLA2G7, DMXL1, SLA, BDKRB2, FMO5, PAFAH1B2, COL4A3, PHACTR2, GHITM, CD59, CAST, GPAT3, ARHGAP12, EAF1,
ZNF683, SPAST, ALKAL1, C8orf34, TMEM141, RFX5, PLCD4, CHRDL2, NRSN1, VSTM4, ABCA6, NAPA, CHRM4, PLEKHA4, KLRB1, ZWILCH, DFFA, STRADB, KRT13, TBC1D8, HOXD1, ACSL6, SYT2, SLC16A6P1, CAB39,
CADPS, MYOZ3, SNTG2, ADPRH, SKAP1, MBP, CALCRL, PSKH2, PCSK5, FYCO1, NPCDR1, ATP2A1, VASP, ZC3H12A, RIMKLA, B3GALT4, HSBP1L1, SRD5A1, DNAJC6, LILRA4, FOXP4, ABITRAM, MROH5, UBA3, MPHOSPH10,
GALNT2, IL10RA, PTPN20, SAMD4A, CTSZ, CDS1, FAM13B, GAL, SEMA7A, SPPL2C, HOXD8, POU4F1, ACY3, ACER3, DDIT3, CYSRT1, KCNN4, UBE4B, POLR3G, SDCBP, UCK2, INTS1, KIF11, COA5, NIBAN1,
SLC39A8, EPB42, SYT15, SLC16A6, VAMP1, PPP1R10, ATP6V1E1, ARL8A, DEFB123, PSMC5, ZNF705A, TMEM132C, INVS, HEATR5A, NCR2, LRPPRC, STPG2, ESYT1, C8orf82, ZZEF1, KLHL6, MRPS15, RIGI, EPB41L3, GLTPD2,
AFDN-DT, LOC126170, AKAP6, SEC31A, MAP1LC3B, HK2, PALD1, GJA8, ELOVL7, IDH3A, GLRX3, EIF5A2, KIF26B, ZFYVE19, FERMT1, FLOT1, B3GAT2, PGBD4, LRRC52, SEMA6A, NIBAN2, PCDH12, CLIC2, SYNJ1, SLC9B1P1,
LOC100130691, TBC1D4, NRG1, CRACD, ALDH18A1, MDFIC, AKR1C4, CALB2, PLPP4, ATPAF1, LGALS1, DHFR, NEFH, NSF, KMT5A, ANKRD18A, CGB5, SULF2, CHD6, TBC1D19, ROPN1L, CACYBP, SGPP2, MFN2, HSPC081,
FANCI, LYSMD2, SLC66A3, SOX7, SSUH2, NCOA7, SAMD5, PGPEP1, OR4N2, C11orf24, DOCK9, RAB11FIP5, TIMCC, MCF2, SIX4, DMRTC2, SDHCP2, DYSF, OSBP, PTGDR2, TRIM36, SBSPON, TPH2, PACS2, HCG22,
TRH, DDX43, CRCT1, CUBN, RASAL3, C6orf141, STON1, ABHD5, ITIH6, OGFRL1, ZNF731P, KIF21A, PCSK4, ARRDC4, CHADL, TBC1D30, MRPL45P2, CD48, ENTREP3, SLC46A3, IGF1R, GPD1, GLIPR2, GFAP, BAALC-AS2,
MOSPD1, SOD2, SLC17A6, NUB1, INTS13, GLYATL1, WDFY4, SACS, PTPRH, CHODL, CPD, LOC728743, LRRC46, PIK3CB, PFKFB3, FHAD1, UBE3C, TSPAN12, LIMD1, FUNDC1, SNX29, ARID5A, CEP164, MORC1, TOR4A,
EHD4, UBASH3B, DNAJC27, SH3BGRL, STX16, COL18A1, SIRT2, JHY, C11orf96, ZBTB1, TUBA1C, OCIAD1, CDT1, DNHD1, TRIM2, RSPH14, ST6GALNAC3, SNCG, GHRL, CDK18, TCP11L1, UBAP1, RAB6D, CNNM2, SEMA4D,
BRD2, TFF2, SMG5, B3GNT8, S100A10, SIKE1, CHRFAM7A, YBX2, DHCR24, CCDC92, AHNAK2, KCTD21, APIP, LRRC66, BCAT1, SELPLG, ZNF224, FAN1, SOD1, IBSP, HRH4, FGD3, CSNK1D, COX6C, RSPO3,
NCAPG, IDH3G, TDRD10, PPM1L, NFATC2, WDR11, LAMP1, CFAP184, VSTM2B, LYLDT1, HMSD, NOS1, DYRK4, FAM234A, PPTC7, ACTMAP, LMO2, SCPEP1, RAI14, TDH, PKM, UBE2Q2, ZBED1, UGT3A1, GALNT15,
ACTC1, CD58, UST, CHMP7, CCDC141, EIF1B, MAP1B, SYNM, CC2D1B, WWTR1, AP1S2, KPRP, UBE2G1, PCTP, CD83, RBM11, PFDN1, RELL1, RAB6A, MEX3D, DST, FLI1, NDUFAF3, KPNA1, ZNF367,
CARD10, SEC14L4, FAR1, GDI1, ST3GAL6, NACC2, SLC16A5, BORCS8, LACC1, TAB3, TTC1, BCL2L11, WDR5B, CTNNA3, VAPB, OGDH, NOC3L, IL4R, CYTIP, PHKB, SIRPD, GNPTG, RFK, NCEH1, CARD14,
AP4E1, DOCK8, JCHAIN, CRYBG3, RAB11B, APOLD1, SLC25A51, MVB12B, MATN1-AS1, EBP, ADCYAP1, TSPAN8, LEKR1, BLVRB, TMEM63B, UGT2B28, DPP6, SYPL1, ARHGAP24, TMEM87B, RAMP3, ATP10B, MBOAT1, IFI30, MFSD2A,
CHST6, ATP1A3, PSMD12, WDR45, SNORC, ADCY8, KLK10, USB1, CHP1, BROX, RETREG1, PLAAT5, HABP4, SGCG, LUM, BCL2L13, CAPN12, DPYSL5, HSD17B7P2, SCN11A, GM2A, SGCD, PCP4L1, BACE2, ATOSB,
LDLRAD4, PLEKHG1, DNAJC21, WARS1, SLC9B2, CTTN, CALM2, SCRN1, BEND6, HS3ST5, PRX, SNX10, RANBP6, LGI3, SKIC3, NRBP2, PPP1R12B, TMEM139, RERGL, FAM199X, TFDP2, TDRD3, MCAT, SNX12, RETNLB,
PLCD3, COL14A1, AGTPBP1, FRMPD3, CS, INHBA, FCGR2B, OLR1, DOLPP1, COX7A2L, PSMG2, RNF149, NIPSNAP3A, ODAPH, ADAM33, TMPPE, NTAN1, CCDC17, LOC100131170, CLEC7A, CD2, TMPRSS11E, SLC6A4, CATSPERT, SLC7A7,
BCO2, MYH15, ARHGAP22, RABEP1, C19orf53, ITCH, RHOBTB2, PROC, GZMA, MAFIP, MTLN, EMC10, SLC25A40

Low expression (618):
AGL, TNNT1, KMT5B, ZNF830, H4C2, RSPRY1, TMEM263, JTB, KIT, POLR3GL, PPT2, MBIP, FAM120A, ERH, TMEM68, ASTE1, CDKL4, CCDC28B, POLR1C, DDAH1, VRK3, ZNF302, NT5C3A, NPR1, UMPS,
C7orf57, XKR4, ILF3-DT, H4C3, ZNF627, NDST2, AKIP1, DNLZ, GABBR1, ZNF793, CTBP2P5, PSMA6, LTA4H, PSPN, ADORA2B, SMAD4, SYNPR, ZNF420, RXYLT1, RIDA, SEPTIN7P9, EEIG2, SNAPC5, CCPG1, TANGO6,
PPP1R1B, PHF3, MMADHC, SAT2, DNAJC3-DT, EIF3E, DIS3, NUDT16L1, UNC50, FOXB2, ADAMTS14, RTL6, ASB3, AASDH, CLPP, PLPBP, PDCD6, DHX32, ZNF564, METTL13, PBX1, TOMM5, DEDD2, NEK4, MIR9-2HG,
CAND2, KIAA0319L, BOLA1, EGLN1, NYAP2, RCHY1, ATF1, FLRT1, GOLGB1, HPCA, WDR53, DNPH1, RAD9A, DRAP1, CGGBP1, PLPP5, RNF6, ASPHD2, SCML2, GABRB2, MAPKAPK5, MIOS, TYW2, SF3B2, BRI3,
KCND3, GTF3C6, GCDH, RGL1, RBBP8NL, ZNF671, CTSE, MRPL45, SLC24A3, TENT5B, CEACAM7, RPL21P44, ALDH1L1, KBTBD4, SEZ6, PDCD2, SRM, NTRK2, OMP, ZNF200, HSD17B6, RNASEH2B, FJX1, RRAGD, ABI2,
GPM6A, WDR17, CHLSN, RBM27, RALYL, ZNF780A, VPS37D, NABP2, AHCTF1, GAR1, ISY1, KLK8, KDM4D, ZNF148, FEM1B, MYEF2, HECTD2, NLGN1, ZNF177, BRWD3, EBNA1BP2, ERGIC3, ARL14EP, DOK2, MAPKAPK5-AS1,
PMVK, ADGRB3, THADA, PTPN9, BEND3, CLMB, LMAN2L, THAP2, SRR, NAF1, ARSG, INSM1, GSPT1, NR2F1-AS1, WDR3, LOC440180, ZNF876P, ETFA, RBBP6, HIKESHI, ACOT2, RPL21, ING2, RPS21, ZNF433,
KITLG, TCF20, PRMT5, SMIM1, H4C13, RTL10, BACH2, RPL10A, OPCML, MAGI1, UQCRFS1, SUMO2, SF3A1, ZSCAN18, MTCP1, CCDC106, LOC644563, GAD1, ZNF507, POLR1B, MIB1, SAXO4, UBE2E3, MIR7-3HG, RSF1,
PHOSPHO2, ZNF419, RPL35A, SLITRK4, KIFBP, ARL16, NCOR1P1, SP5, USP46, MED21, TEKT2, TRAF3IP2-AS1, TRAK1, ZNF287, POLR1E, TMEM158, EAF2, PPM1G, TOMM7, PHF21B, RAD51D, HIGD2A, YWHAQ, TGS1, GALNT18,
ZNF202, C12orf57, MED13, GABRA1, AP4S1, TEFM, ERGIC2, GOSR1, DNAAF10, ZBTB7C, DDX51, PA2G4, DECR2, RPS4Y2, MGAT4A, CCT4, ASH1L-AS1, BCL9L, PNO1, CUL4B, DCAF7, SCFD1, IQCF3, TCTN1, ASIC4,
PTPRA, ITPR1, CLU, RPS4Y1, THUMPD2, CHID1, DANCR, NOL11, GAS2L2, ZNF416, HPCAL4, NEURL2, GGN, TAF7, EPHB1, TMEM177, ENTPD7, CNOT7, ZNF585B, TNFSF12, MAPK15, SRSF4, TXN2, PPP2R3C, LYRM2,
UBE3D, CMSS1, DZIP1, NR2F6, RRAGB, YIPF3, COMMD10, CCDC62, RYK, ZDHHC17, CEP76, SLU7, HNRNPLL, SLC25A14, SSBP2, SNTG1, RYR1, ZNF691, EHMT2, PIGX, HAGH, ATP23, PCM1, MBL1P, PPOX,
ZNF74, XPA, RABGEF1, SIRPA, TLCD3A, TBCK, LSM6, PABPN1L, SAP130, ZFTRAF1, HGFAC, USP1, PGPEP1L, PLEKHA5, GLDC, RAB40A, TCTN3, LCLAT1, UFC1, CLDN10, LTAP1, DIS3L, ABI1, NAT14, NOL4,
TFPT, ZBTB35, SELENOH, NDP, DENND4A, TRAPPC11, LRPAP1, EDC3, GALNT1, ENKD1, CTR9, PRR34, RBM5, RPL36, CAMK1, FLRT3, ZNF26, H4C5, METAP1, ANKRD49, FBXW9, SIRPB1, LOC100289060, PSMB5, TRMT10C,
PRKCG, MAPK14, KHDRBS1, ZNF557, ZNF700, ZFTA, TIMM17B, PLK5, SEL1L3, MAP3K5, HNRNPC, RNF112, SUCLG1, PDK2, SSTR5, PHETA1, NT5C3B, EP300, ZGRF1, KRTAP5-6, ZNF540, KCTD13, WRNIP1, GAD2, ROR1,
ZNF432, CSNK2B, TRAPPC6B, TRIM50, TMEM9B, GLT8D1, ZNF574, MRPL10, ERCC2, CA9, MDP1, CFAP263, ZUP1, RPF2, SMCR8, MCCC1, SBF2, ARL5A, EEF1AKMT1, LSM3, GNB2, TMEM147, TAF9, NCOR1, KCNMB4,
RBBP4, TRIB2, LOC440434, PCDHB11, FMN2, PPP1CC, TMEM215, ACAT1, CYP2D6, DDX42, POLD2, CENPV, GPR173, OR13J1, LOC440792, GPKOW, XRCC1, DIRAS2, PTEN, CTAGE15, PKIG, EIF2S1, SRRD, BAIAP2, LDHA,
ZNF408, NTRK3, FOXRED2, WTAP, TUBGCP4, GPBP1, INTS8, EPOR, FAM185A, TLE1, CDK7, ANKRD46, RPS3A, NAA35, LOC100128164, GPHN, DR1, PPA2, FOXD4, TTTY14, MACROH2A1, RUVBL2, COQ9, BLOC1S4, MAPK1IP1L,
COX8A, RPS5, GRINA, RPS10, UCHL3, INPP4B, ZFP14, NDUFB2, ISL1, BAHCC1, GRHL1, RRP15, RNF216, DLL3, ZNF239, KLHL23, METTL6, CD2BP2, LOC728739, TFAP2E, IRAK1BP1, GRIA2, TIMM9, NCBP2AS2, ZSCAN26,
USP34, TMEM14B, COMMD8, PPM1B, SLF1, TMEM216, PTHLH, ZNF12, ARPC2, LOC100287728, GABARAPL2, CNOT8, CREB3L1, MYNN, NPPC, RIC3, H3-5, RPL26, ISLR2, ZNF839, ZNF425, RPL32, PUS7L, UTP4, USP46-DT,
DDOST, DLK2, RPL18AP3, KLHL26, ZNF614, C8orf76, SUGT1P3, PURB, CHUK, GABRG3, TIAM2, DCTN3, SHANK2, BEX2, ALOX15, LAMB1, CNOT2, NUP133, KCTD1, ICA1L, KMT2D, DYNLT2B, ADNP, TBL1XR1, SLC25A11,
RGR, DHDH, POLR3K, SPACA1, WNT3A, ZDHHC23, IK, MAGEF1, ZNF689, TIAM1, RAMP1, SLC6A7, RARS1, MIER1, CCDC9, LOC100129138, BORCS7, CAMSAP3, BRD8, PRSS33, EAPP, ANKLE2, PTTG3P, ATE1, ZNF658,
ERCC6L2, CEP19, SEC23B, KDM5C, RYR3, KRI1, PSMD7, DCAF5, PRODH, ZSCAN1, BUB1B, MARCHF9, GABRB3, DTWD1, ZNF567, ACVR2A, IFT81, STK25, FRG1BP, TBKBP1, KLHL22, SLC25A45, TTLL1, FUT9, ZNF17,
MRTFA, DRAXIN, GSG1, RPS14, PGA3, RSL24D1, ZNF354A, TOR2A, SEC61G, NSD3, FLJ40288, LCE2C, TRHDE, ZNF32, TOP2B, NMNAT2, PLTP, COL5A1, KRTAP1-4, SNX33, TERF2, ZNF622, OR1N2, PTTG2, PTTG1,
LUC7L3, DNAJA1, GRIN2A, CTNNB1, ZNF513, ZNF154, RPS29, ABCA11P, C1orf50, KLHL29, RNF43, CRTC1, RNF113B, H4C14, OR7G2, WHR1, SPANXN2, PDCD2L
